Phenotype: abnormal dermatome morphology
Species: Xenopus laevis
Database: Xenbase phenotype annotations
Description: Any unspecified morphological anomaly of the dermatome, such as, for example, abnormal shape or colour.
Identifier: XPO:0102799
Synonyms: abnormal morphology of dermatome

Genes whose perturbation gives this phenotype (2):
- tcf15.L (transcription factor 15 L homeolog): morpholino injection PMID:26010523
- tcf15.S (transcription factor 15 S homeolog): morpholino injection PMID:26010523
